facioacoustic ganglion development
Bos taurus, Gene Ontology annotations

The process whose specific outcome is the progression of an acoustico-facial VII-VIII ganglion complex over time, from its formation to the mature structure.

Identifier: GO:1903375
Synonyms: acoustico-facial VII-VIII ganglion complex development; acousticofacial ganglion development; facio-acoustic ganglion complex VII-VIII development; facio-acoustic ganglion development; facio-acoustic VII-VIII ganglion complex development
Parent terms: is a cranial ganglion development
Aspect: biological process
Evidence codes: IEA electronic annotation

Genes annotated directly (1):
- NRP2 (neuropilin 2): involved in, IEA
